HIF1A (hypoxia inducible factor 1 subunit alpha)
Homo sapiens, ChEA3, ReMap ChIP-seq library

Content: genes near the strongest ChIP-seq peaks of the factor, merged over experiments

Putative targets (1453):
MT-TG, MT-ND3, MT-TR, MT-ND4L, MT-ND4, MT-CO3, MT-TH, MT-TS2, MT-TL2, MT-ND5, MT-ATP6, MT-ATP8, MT-TK, MT-CO2, MT-TD, MT-TS1, MT-CO1, MT-TY, MT-TC, MT-TN, MT-TA, MT-TW, MT-ND6, MT-ND2, MT-TE,
MT-CYB, MT-TM, MT-TQ, MT-TI, MT-ND1, MT-TL1, MT-TT, MT-TP, MT-RNR2, MT-TV, MT-RNR1, MT-TF, UBC, MIR5188, DDIT4-AS1, DDIT4, BHLHE40-AS1, NEAT1, BHLHE40, HCFC1R1, THOC6, MIR612, RARA, MIR4258, CKS1B,
CLDN6, SHC1, FLAD1, SLC16A3, LENEP, MIDN, MIR6787, TNFRSF12A, RNU6-927P, ZBTB7B, CIRBP, CLDN9, ATP5F1D, MIR4669, CIRBP-AS1, LAMA5, LINC00963, RIPOR3, FOSL2, MIR661, LINC03040, HOXC-AS3, HOXC10, MIR4505, CBARP,
HOXC6, PPP1R14B, MIR196A2, BICDL2, HOXC9, NDST1-AS1, NDST1, FKBP2, VKORC1, HOXC-AS2, CCDC57, PLCB3, FAM174C, FOS, GATA3, JUNB, GATA3-AS1, HOXC-AS1, VEGFA, HAR1A, HAR1B, MIR3193, COX4I2, CBX8, IRF2BP2,
PRR34, MIRLET7BHG, PRSS53, PRR34-AS1, MED13L, PYGO2, PFKP, ID1, MIR4492, HOTAIR, MIR6076, MIR5684, CXXC5-AS1, KRT78, PRDX2, CD7, BCKDK, NEMP1, HOXC11, LAMA5-AS1, PLEC, VEGFB, NAB2, LINC01977, EFNA3,
CRACR2B, BCL6, WFIKKN1, CXXC5, ZBTB46, METTL26, EGFL7, ZBTB46-AS1, MCRIP2, UPK2, SLCO4A1, ZNF646, PNPLA2, ZNF668, BCL9L, PARD6B, ANGPTL4, COL9A3, SECTM1, TRIB3, IMP3, LINC00899, P4HB, PIEZO1, NFIC,
CTDSP1, LINC01970, SNX33, HOXC8, CD151, EFNA4, RNASEH2A, GID8, DIDO1, NIBAN2, S100A10, OGFR-AS1, OGFR, MIR133A2, PELATON, LINC01816, MRGBP, MIR126, GPR137, LINC00501, DPM2, LINC01220, SNORD83B, GREP1, DNAJC4,
MALAT1, ARHGDIA, C11orf68, CELSR1, DRAP1, KRT79, RN7SL346P, MIR124-3, SCARB1, SNORD83A, ANXA2, RNU6-25P, LINC01273, VAMP2, TEDC1, PIP5KL1, CRIP1, ZMYND8, CLMB, BIRC7, SNORA52, FOSL1, SEMA4B, MIR3196, CARD10,
HES1, SERPINE1, RARA-AS1, RRP12, PGAM1, SNORD118, HSPB1, RHOF, ADAM15, RN7SL688P, TMEM107, PER1, LFNG, CEBPB, PIDD1, SETD1A, RPS21, LINC01089, RPLP2, DCST1-AS1, TTYH3, CEBPB-AS1, SETD1B, ZDHHC11B, NLGN1-AS1,
MIR5093, ST3GAL4, GSEC, MIR23A, MIR620, MIR27A, PTPRJ-AS1, MIR4648, MIR24-2, ORAI3, SNORD43, CPNE7, PKM, DCST2, DCST1, LTBP3, RNU6-993P, FLII, ZMIZ1, PTPRJ, CBX4, OPA1, ATP13A4, MIEF2, HEXIM1,
AGPAT2, MMP25, SLC11A1, MIR26B, CSNK1D, CBX2, TRAPPC9, PBXIP1, MAPK11, ZMIZ1-AS1, PPP1R37, PIM3, MIR6821, GINS2, TAGLN2, RNU6-384P, CDON, MAFK, LINC01063, MFNG, SLC17A9, EFNA2, GEMIN7-AS1, RPL3, LINC02068,
RN7SL215P, PDGFB, ACTB, TNRC18, WDR90, TRPT1, LINC00184, LINC02048, MIDEAS, HOXC4, CCDC85B, RNU2-13P, ZNRD2-DT, ZNRD2, GADD45B, NUDT22, PTK2, LINC01270, RNA5SP85, FAM89B, APOD, MIR6070, LINC01962, C20orf181, ALG3,
TFRC, EEF1AKMT4-ECE2, FIBP, LINC00885, SH3BP2, CRIP2, CDCA4, MIR1224, ST6GALNAC4, NRROS, PIGX, POLR2L, HM13-AS1, SYT7, LINC01451, KAT8, AMPD3, TSPAN4, PDLIM2, SDC4, HK2, EEIG1, GAPDH, GOLM2, NFKB2,
EHBP1L1, MELTF, PCBP1-AS1, SEMA3A, LINC00881, DYNLL1, SRSF9, TUBA4A, TESC, TESC-AS1, HYAL2, GTF2IRD1, TUSC2, VWA5B2, HSP90AB1, SLC2A1-DT, BORCS6, SNORD68, SLC2A1, DNAJB2, BCL3, KRT19, NRSN2-AS1, PKMYT1, MATCAP1,
NDRG1, RPL13, LINC00887, JUN, FBXL15, ZNF395, PSMD9, DHRS3, MIR1-1, RAD23B, RAB40C, KANK3, AP1S1, JUN-DT, MARK4, KLHL24, SCYL1, GNG13, GEMIN7, MYL6B, TBL1XR1, NANOS3, NRSN2, LINC02038, FBRSL1,
RNU7-170P, CDC37, NR1D1, HM13, CFAP251, RASSF1-AS1, TCFL5, RPS14, BAIAP2, BAIAP2-DT, LRRIQ4, MECOM, HEXIM2, C8orf58, PSD, KRT15, ADM, ABCC3, ELFN1, ARID3A, RPUSD1, PRR25, SLC25A22, YTHDF1, CHTF18,
NOL3, C1QTNF8, TEX19, LRCH3, NUPR1, ITGB2-AS1, LINC01503, TMEM184A, STC2, LRRC34, CRMA, CRABP2, ARL4D, EXOC3L1, PANO1, MIR4710, CACNA1B, MYL6, RNU7-18P, LINC00659, EFNA1, ADIPOQ-AS1, LINC02280, GPR132, RASSF1,
ZNF296, ZMYND10-AS1, ZDHHC19, SLC51A, RNA5SP233, MIR1-1HG, TGFB1, B9D2, MMP17, HDAC11, E2F4, TRIL, SYNGR2, HDAC11-AS1, PEDS1, TNNI2, RNU6-1137P, TMEM250, ADRA2C, PEDS1-UBE2V1, PLCD3, APLP2, TMEM91, OR8D1, RPL19,
EDN2, KDM6B, MIR1293, MSLNL, TRIM7, PDE4A, CDC42EP1, SAMD11, MIR4653, CTSW, RN7SL356P, MIR4429, MIR4647, RN7SL381P, KIAA0513, ACBD4, ZDHHC7, LINC02036, LINC01629, CXCR5, PTTG1IP, PPP1R27, PGF, MIR6883, OR8D2,
SNX32, INF2, LINC02029, KISS1R, CAMK2N2, GALNT9, HOXB8, MIR153-1, ZMYND10, EXOC2, XXYLT1-AS2, LINC01056, KAZALD1, DENND3, CACNB1, RNU6-470P, NTSR1, MAPK12, SHANK2, LINC00029, SYT8, CDT1, MIR3621, EFEMP2, NTN4,
FTH1, HOXC12, LRRC26, LINC00910, MIR1204, ACAP2-IT1, ST6GALNAC6, MIR6510, RNU6-247P, DPEP1, LINC00686, LINC00592, LINC02874, TPRN, MUS81, TMEM203, NDOR1, RHPN1, STAC2, LINC02037, RN7SL36P, TMEM210, SIAH2-AS1, RHPN1-AS1, MCRIP1,
ANAPC11, SREBF1, TSGA10IP, ALDH3B1, KLF4, NDUFS8, GRINA, LINC01968, PVT1, ENO1-AS1, RNU6-1324P, LINC02098, LRRC25, CANT1, SLC35B2, TYMP, DLX3, SCO2, WWC3-AS1, CYB561D2, VILL, GRAMD2A, LINC02913, BMF-AS1, SUN1,
BAD, RNU6-681P, RNU2-4P, ENO1, SIAH2, CPN2, TMEM44-AS1, NPRL2, MAST1, ALYREF, EPB41L4B, BHLHE41, TUBA4B, NHERF2, RAI1, MIR7113, KCNJ5, RASSF3, KCNMB3, OSM, CFL1, SSPN, RAB11FIP1, RAPGEF1, RNU6-1238P,
CCAR2, EPHA2, DIP2C, MIR4691, RN7SL738P, TSKU, LINC02176, RNF208, LINC01971, EXOC3, EXOC3-AS1, RNF224, BMPR1A, CDK18, N4BP3, SSNA1, RN7SL434P, FIBCD1, GP5, ANAPC2, GRK2, CCDC85C, ADSS1, CYSRT1, SLCO4A1-AS1,
HOXB6, LIF, HOXB3, DIP2C-AS1, TNIP1, VGF, PSMG3-AS1, TOP1MT, PPP1R16A, RTBDN, SLC34A3, SAPCD2, LINC00311, CARNS1, UNC5A, XXYLT1, SLC50A1, SLC2A6, ZBTB40, MIR5699, SSBP4, SLC43A3, MDGA1, TBC1D10C, LINC02410,
RN7SL499P, SLC6A19, SOX8, CUEDC1, TBC1D22A, MIR3619, SORL1, LMF1, NCEH1, VWA5A, WDR45B, HSF4, RNU6-1279P, PLXNB2, MKNK2, CIMAP1B, HYAL1, RNU6-547P, PSMG3, RN7SL385P, TNK2-AS1, C11orf86, LSP1, TGM2, ESYT1,
LGALS12, MIR3186, ZC3H10, OPA1-AS1, ELMO3, RN7SL219P, MIR8085, SYS1, GOLGA7B-DT, NPAS3, PLAAT4, DIPK1B, ITIH5, FOXH1, IQCJ-SCHIP1-AS1, R3HDM4, ANGPT1, GOLGA7B, MIR4470, LINC02028, IL27, ADGRB1, FAM43A, SFXN3, ASPH,
SLC6A18, MIR26A1, PDZD7, FOSB, GLI1, CEBPD, MAP3K1, MRPL28, TNS3, CFAP45, NRAV, DPM3, SEMA6B, NCAPH2, NAGS, NPW, PXDC1, MIR4259, HOXB9, RNA5SP341, MIR4479, PYY, ZNF598, ARID1A, LMF2,
C1QTNF1, KRT7, EDN1, MIR6088, LGALS1, ARHGEF16, TCIRG1, DUSP6, RN7SKP259, JAM3, UNC93B1, RNU6-919P, MIR662, SYS1-DBNDD2, C1QTNF1-AS1, ERICD, CYP46A1, TRPS1, GRIN1, CSRNP1, AGO2, CDC42EP4, LRRC15, ALDOA, LGALS3BP,
PPP1CA, MIR548C, TEAD3, KCNK15, FSCN1, RPL41, ELFN1-AS1, LINC01972, FGFRL1, RNU6-1093P, MIR7111, RNU6-430P, ENTPD2, CDC42BPB, RNU6-621P, KCNK15-AS1, COL18A1-AS1, GAS6-AS1, PPP1R9B, RNU6-874P, CA12, LMX1B, GPIHBP1, ATP2C2, XXYLT1-AS1,
SUSD6, PLEKHF2, COL6A1, TRIM55, GLB1L, CHRM1, STK16, MED24, DLG1, MIR6737, PLOD2, RPS6KB2, METTL25B, UAP1L1, RN7SL709P, FAM163B, STK17A, RPL27, MIR3150BHG, MIR6728, ISG20L2, RNU2-31P, SMG5, MAFF, CCND1,
MIR3150B, CASTOR1, GPT, RN7SKP40, TMEM79, CITED2, MDK, CRTC2, RNA5SP45, IL40, LY6K, MIR4487, PDXP, RNU6-304P, DLG1-AS1, ABALON, RTN4RL2, RPS6KL1, TRIM17, LBHD2, CLBA1, MIR328, RPL10A, CIBAR2, FOXN1,
CDK5, CEND1, SLC7A5, HIP1R, FABP5, SLC4A2, RARG, MIR4688, AXIN1, PAQR4, LIF-AS1, ATG101, SLC9A8, MARCHF9, NARF, RNU6-952P, DUSP1, RPL38, NECTIN4, RERG-AS1, BASP1-AS1, SLC29A1, LINC00940, HMGA2, COL18A1-AS2,
SAMD4A, LINC02481, HOXB-AS4, TCEA2, FAM174B, FASN, LINC02288, CDK4, LURAP1L-AS1, MSL1, INHBE, MB21D2, RN7SL73P, SOX18, KLHDC9, GRIFIN, EXOSC1, PLA2G6, SLC38A2, PGCKA1, TLCD3B, IGF2BP2, MYOF, ZDHHC16, CUEDC2,
CALM1, IRF2BPL, MATN4, RNA5SP297, TNK2, OR8B8, SNX16, MIR4999, MIR3189, AMZ1, DAGLA, GRB10, PGR-AS1, YEATS2, SYT12, TTC6, FBXW8, FOXA1, HIVEP1, BIRC3, CCN5, LINC01716, FNDC3B, KLF16, LINC02568,
LIMD1, ANTKMT, CACFD1, KRT4, RAB11B, LINC03042, CREB3L4, METRN, MELTF-AS1, CATIP-AS1, RNU6-220P, VPS37B, JRK, S100P, TRAF2, LINC00316, BMF, TMPRSS4, PGR, TRIB1, IGF2BP2-AS1, SGF29, NFKBIE, LINC02298, CLCF1,
LSG1, SYNPO, RNU7-103P, LINC02482, CTNND1, HPD, COL18A1, KRT80, RNU6-348P, HOXB5, EGLN3-AS1, CPT1A, VDAC2, MSLN, KCNK4, AHCY, SBK1, CD63, RNU6-1188P, SCD, EHD4-AS1, LRRC31, MIR1303, NOL12, HBA2,
SLC39A1, PPP1R13L, SOX2, CPM, KCNJ1, TK1, RN7SL828P, ATP13A3-DT, TRADD, SLC39A13, RAB11B-AS1, POLR1G, LINC02031, GLB1L3, ANKZF1, SLC16A12, AFMID, LINC02413, NPDC1, ATP5F1C, DRC9, ATG9A, RBPJL, LMLN, KLHDC4,
ALKBH5, BZW2, SCN4B, UBTD1, NES, MMS19, KIN, MIR4758, CCDC106, RNA5SP373, OR6M1, SMCR2, PEX5L-AS1, UBE2I, ANKMY2, BCL7A, LINC00880, ACTG1, SPI1, PHF21A, MESP2, ZNF580, ZNF581, FKBP5, PLAAT2,
ITGB2, SLC26A1, CHRM4, CHRNA4, CABLES1, NAALADL2, TMEM115, LINC02069, TMEM88, MYMX, FBXL8, FZD4, BTBD18, SFMBT2, SSTR5, EXOC3L4, MTFP1, TRIM11, ANKRD11, SSTR5-AS1, HBA1, FBXL18, MIR548AQ, ATF4, LINC02015,
DSP, STX16, MSX2, RNU6-42P, MIR4714, CLP1, RPL35A, NPB, BCL2L1, PTEN, STX16-NPEPL1, LMNA, EIF4H, KLLN, PTGS1, TAS1R3, IRF8, IER2, SPG7, MESP1, STX10, YWHAB, PTGIS, YPEL4, MAN1B1-DT,
NHLRC4, PIGQ, DYRK2, MAN1B1, OR7E47P, MNT, ASIC3, MDM2, RPS6KB2-AS1, CYBC1, USP3, MTCL2, THRA, JPH3, MIR4797, MINCR, KIFC2, GTF2I, SNX27, PCBP1, MIR29B2CHG, ACAP3, MIR6829, SMARCC2, MUC5B,
PUSL1, DSCAM-AS1, FGFR3, CTTN, RN7SKP69, ZBTB42, KLHL6-AS1, PWWP2B, ERCC1, H3-4, B4GAT1, CPTP, INTS11, BRF2, HAGHL, AGAP2, TUBB4B, LINC02361, CCDC78, SLC44A1, LINC00315, OR1I1, MIR6727, GASAL1, AHNAK2,
LINC00525, ZFTRAF1, LINC01679, MEX3A, RNU6-665P, CDC6, GSDME, PNMT, KAT6B, GATA5, SEPTIN7, MIR4739, LINC02078, SEPTIN7-DT, LINC00322, PDGFA, MIR6775, TSPEAR-AS1, SNORA17A, MIR2117HG, IGSF9B, CCNL1, MIR196A1, MIR2117, BRAT1,
GHRH, MIR6808, CLMP, CCDC177, ARL15, ZMYND11, TMEM123, VPS37C, TCAP, CHKA, SNORD15B, RN7SL259P, LINC00705, RN7SL44P, FAM107B, NEK8, NKAIN4, PTPRCAP, IGSF9, ADIPOQ, UBXN7-AS1, SNHG7, TRIM41, TRMT61A, BRMS1,
NXPH4, ENPP7, LINC01749, UBR5, ITIH2, TM4SF19-DYNLT2B, TM4SF19, MIOS, ARFGAP1, RNU6-910P, RNU6-994P, NF1, SCRT1, MYO1A, REXO1, RPS3, PFDN4, MIR3137, RN7SKP71, MIR4638, FRMD8, MIR4733, PREX1, TMEM212, MAFA-AS1,
FOXK2, SNORD15A, RNU6-406P, RPS19BP1, SNORA14A, ZNF462, FSCN2, TSPEAR-AS2, KRT8, GLI4, TRPV4, MIR4497, SMIM35, HOXB7, RNU1-19P, H3C3, ITGA8, H2BC3, KRT18, SLC6A6, TLCD1, LAMP3, PAK4, GRHL2, UBXN7,
RNF215, MIR4298, LINC01775, LINC02026, CHRD, RNU6-492P, TTYH2, BANP, RN7SL156P, RN7SL674P, AKT1, HSD17B2, LCN15, SCN2B, SLC48A1, WWC3, RNU6ATAC8P, WSB2, SNORD4B, LINC01209, H2AC4, MBTPS1, PEX5L-AS2, LINC02870, HBQ1,
PSCA, ATP11B, SNORD42A, TSPAN31, SNORD1C, MIR130A, TMEM105, H3C2, BCO1, KRTCAP2, SLC33A2, RNU6-560P, COL16A1, BBC3, MIR590, GPRC5C, APRT, THPO, DYRK1A, DPP7, SNHG16, CYB5D1, MMP25-AS1, PPAN, SPNS2,
CA5A, DENND4B, PPAN-P2RY11, KLF6, SNORD1B, BHLHE23, RN7SL79P, RNU6-769P, RREB1, SNORD1A, TRIM46, SNORD4A, MIR3649, MGP, FBXL16, SGCA, SKIL, MIR6753, SAXO4, LINC01711, ALDH3B2, COL28A1, MIR181C, DNAJB12, RN7SL328P,
RNA5SP124, MIR4645, IP6K3, LINC02020, MIR146B, MIR4668, RNU6-564P, COBL, GRAMD4, TSNARE1, RAC1, SRSF3, RDH5, CELF2-AS1, LINC01714, LRP1, RNU6-1017P, TMEM101, MIR181D, RNU6-710P, LINC02902, MVP, STX6, CDH15, MIR1343,
MANBAL, P2RY6, DSTN, DAB2IP, FRAT1, MIR4686, IFI35, KLHL6, CCM2L, OR8G5, ARID2, RUNDC1, RN7SL672P, TOB1-AS1, PTGES3L-AARSD1, RNU7-160P, HHIPL1, SGK2, SLC38A1, OVOL1-AS1, RAB20, LGALS2, TH, SMARCD1, KDM4B,
SNORD42B, PTGES3L, DPH1, HYAL3, TEX2, C2CD3, CYP27B1, SNORD105, NAA80, USP6NL, PPME1, LINC02692, DNAJB1, ARMC12, BFSP1, ST3GAL1, UBTF, SH3BP1, KCTD14, KCNJ5-AS1, S100A9, ZNF696, TMEM151B, SART1, FOXN3-AS1,
TERT, RNU1-103P, C2CD5, IRF4, ST14, RNU6-333P, MXI1, MIR639, CORO1C, LINC02258, GDF15, GATM, AFG2B, RN7SL447P, NOC2L, NEDD4L, ITGB7, MMP24OS, KREMEN2, FBXL19-AS1, RNA5SP481, FUT7, KRT13, SLC9A3-AS1, ITGA3,
IQCE, BTBD2, FOXK1, RHOT2, RNA5SP448, NHSL3, CORO1B, ABHD11, AK1, ANGPTL6, PRRC2B, TFAP2A, H4C12, RPL23A, PAGR1, MYNN, VXN, BFSP2-AS1, GRAMD1B, SYDE1, TOB1, AKR1E2, RN7SL636P, VCPIP1, ARHGAP32,
GDF11, CIAO3, SNORD14C, SNORD14D, SNORD14E, GRID1, SOX12, SGK3, USP5, C8orf44, C16orf86, FBXL19, CDCA3, KLHL17, DVL1, LINC02373, STXBP1, TSPAN13, ENKD1, RNU6-535P, FXYD4, ABHD16B, SAMD14, LINC02455, CLDN1,
BEST1, RNU6ATAC7P, ANO6, CLDN16, CAPN2, MIR30D, DAGLB, KDELR2, RN7SL441P, CCL28, PROSER2, MIR4725, HR, BFSP2, ACER3, HSPA8, ZNF385C, SRSF8, ZBTB7A, MIR365B, UTS2R, MRPL24, ANKRD33B-AS1, LINC00677, RN7SL141P,
HOXC13-AS, DDB2, NORAD, TNFAIP2, SLC29A2, ZFP36L2, VESTAR, RAB34, ACTRT3, RTN4RL1, CKB, NR6A1, LCN8, RN7SL619P, GDI2, RIN1, IBA57, S100A6, IBA57-DT, LINC02139, PTGDS, NDUFA7, PC, SIK3, CATSPERZ,
GTPBP4, GINS4, LINC01348
